# congenital myopathy 3 with rigid spine

Organism: Homo sapiens
Source: GenCC gene-disease validity submissions

Genes (1):
- SELENON (selenoprotein N): definitive (autosomal recessive, ClinGen) PMID:12192640 PMID:16779558

Identifier: MONDO:0100100
